Gene set: npm1
Organism: Homo sapiens
Source: Harmonizome dataset GeneRIF Biological Term Annotations
Set type: biological term
Association: gene-biological term associations from literature-supported statements describing functions of genes
Measurement: association by literature curation
nucleophosmin (nucleolar phosphoprotein B23, numatrin). This gene encodes a phosphoprotein which moves between the nucleus and the cytoplasm. The gene product is thought to be involved in several processes including regulation of the ARF/p53 pathway. A number of genes are fusion partners have been characterized, in particular the anaplastic lymphoma kinase gene on chromosome 2. Mutations in this gene are associated with acute myeloid leukemia. More than a dozen pseudogenes of this gene have been identified. Alternative splicing results in multiple transcript variants.[provided by RefSeq, Nov 2009] (NCBI Entrez Gene Database, 4869)

Genes (60):
- IRF1 (interferon regulatory factor 1)
- PTPN11 (protein tyrosine phosphatase non-receptor type 11)
- TRIM28 (tripartite motif containing 28)
- MIR424 (microRNA 424)
- NPM1 (nucleophosmin 1)
- DNMT3A (DNA methyltransferase 3 alpha)
- CAV1 (caveolin 1)
- DYNC2H1 (dynein cytoplasmic 2 heavy chain 1)
- THEM4 (thioesterase superfamily member 4)
- IL3RA (interleukin 3 receptor subunit alpha)
- SRI (sorcin)
- CDKN2A (cyclin dependent kinase inhibitor 2A)
- CDK2AP1 (cyclin dependent kinase 2 associated protein 1)
- MIR10A (microRNA 10a)
- APEX1 (apurinic/apyrimidinic endodeoxyribonuclease 1)
- BAD (BCL2 associated agonist of cell death)
- NCAM1 (neural cell adhesion molecule 1)
- IDH1 (isocitrate dehydrogenase (NADP(+)) 1)
- EIF4E (eukaryotic translation initiation factor 4E)
- MTOR (mechanistic target of rapamycin kinase)
- ELF4 (E74 like ETS transcription factor 4)
- TYK2 (tyrosine kinase 2)
- MIR337 (microRNA 337)
- BBC3 (BCL2 binding component 3)
- LILRB2 (leukocyte immunoglobulin like receptor B2)
- TFAP2A (transcription factor AP-2 alpha)
- FLT3 (fms related receptor tyrosine kinase 3)
- KRAS (KRas proto-oncogene, GTPase)
- ANGPT1 (angiopoietin 1)
- MMP2 (matrix metallopeptidase 2)
- MLF1 (myeloid leukemia factor 1)
- TET2 (tet methylcytosine dioxygenase 2)
- RPS9 (ribosomal protein S9)
- PIK3CA (phosphatidylinositol-4,5-bisphosphate 3-kinase catalytic subunit alpha)
- ATF5 (activating transcription factor 5)
- SIRT6 (sirtuin 6)
- H1-1 (H1.1 linker histone, cluster member)
- CEBPA (CCAAT enhancer binding protein alpha)
- YBX1 (Y-box binding protein 1)
- RNF8 (ring finger protein 8)
- NPM3 (nucleophosmin/nucleoplasmin 3)
- RUNX1 (RUNX family transcription factor 1)
- KIT (KIT proto-oncogene, receptor tyrosine kinase)
- MDM2 (MDM2 proto-oncogene)
- CXCR4 (C-X-C motif chemokine receptor 4)
- IDH2 (isocitrate dehydrogenase (NADP(+)) 2)
- KMT2A (lysine methyltransferase 2A)
- TNFRSF8 (TNF receptor superfamily member 8)
- JAK2 (Janus kinase 2)
- SIRT7 (sirtuin 7)
- ARHGEF6 (Rac/Cdc42 guanine nucleotide exchange factor 6)
- WT1 (WT1 transcription factor)
- SENP3 (SUMO specific peptidase 3)
- AURKB (aurora kinase B)
- CAVIN3 (caveolae associated protein 3)
- DNAJB4 (DnaJ heat shock protein family (Hsp40) member B4)
- ASXL1 (ASXL transcriptional regulator 1)
- ALK (ALK receptor tyrosine kinase)
- TP53 (tumor protein p53)
- HEMGN (hemogen)
